Organism: Saccharomyces cerevisiae S288C
Source: Gene Ontology annotations
Aspect: biological process
Evidence codes: IEA electronic annotation

Genes annotated directly (1):
- ATP25 (Atp25p): involved in, IEA

Further genes annotated to more specific terms (189):
15S_RRNA, AEP2, AEP3, AIM23, ALA1, BI3, BI4, CBP2, CCM1, CDC65, DIA4, DPC29, EHD3, FYV4, GEP5, GRS1, GRS2, GTF1, HCM1, HER2, HTS1, IFM1, IMG1, IMG2, ISM1,
MEF1, MEF2, MHR1, MMF1, MNE1, MNP1, MRF1, MRP1, MRP10, MRP13, MRP17, MRP2, MRP20, MRP21, MRP35, MRP4, MRP49, MRP51, MRP7, MRPL1, MRPL10, MRPL11, MRPL13, MRPL15, MRPL16,
MRPL17, MRPL19, MRPL20, MRPL22, MRPL23, MRPL24, MRPL25, MRPL27, MRPL28, MRPL3, MRPL31, MRPL32, MRPL33, MRPL35, MRPL36, MRPL37, MRPL38, MRPL39, MRPL4, MRPL40, MRPL44, MRPL49, MRPL50, MRPL51, MRPL6,
MRPL7, MRPL8, MRPL9, MRPS12, MRPS16, MRPS17, MRPS18, MRPS28, MRPS35, MRPS5, MRPS8, MRPS9, MRS1, MRX14, MRX8, MSC6, MSD1, MSE1, MSF1, MSK1, MSR1, MSS1, MSS116, MSS18, MST1,
MSW1, MSY1, MTF1, MTF2, MTO1, NAM2, NAM9, NFS1, PET112, PET123, PET127, PET130, PET309, PET54, PTH1, PTH4, QRI5, QRI7, RMD9, RML2, RPM2, RPO41, RRF1, RRG1, RRG8,
RSF1, RSM10, RSM18, RSM19, RSM22, RSM23, RSM24, RSM25, RSM26, RSM27, RSM28, RSM7, RSO55, RTC6, SLM3, SLM5, SLS1, SOV1, SUV3, SWS2, tA(UGC)Q, tC(GCA)Q, tD(GUC)Q, tE(UUC)Q, tF(GAA)Q,
tG(UCC)Q, tH(GUG)Q, tI(GAU)Q, tK(UUU)Q, tL(UAA)Q, tM(CAU)Q1, tM(CAU)Q2, tN(GUU)Q, tP(UGG)Q, tQ(UUG)Q, tR(ACG)Q2, tR(UCU)Q1, TRM5, TRZ1, tS(GCU)Q1, tS(UGA)Q2, tT(UAG)Q2, tT(UGU)Q1, TUF1, tV(UAC)Q, tW(UCA)Q, tY(GUA)Q, VAR1, YDR341C, YML6,
YNCC0009C, YNCD0026W, YNCD0029C, YNCE0009C, YNCE0022C, YNCF0014C, YNCG0005W, YNCG0007C, YNCG0041W, YNCI0007C, YNCJ0018W, YNCK0007W, YNCM0025C, YNCP0010W

GO term: mitochondrial gene expression
The process of transcribing and translating the mitochondrial genome (mtDNA) to produce at least a subset of oxidative phosphorylation (OXPHOS) proteins, 2 rRNAs, and mitochondrial tRNAs, which are critical for ATP production. Protein maturation is included when required to form an active form of a product from an inactive precursor form.
Identifier: GO:0140053
Parent terms: is a gene expression
Child terms with annotated genes: mitochondrial RNA processing (24); mitochondrial transcription (5); mitochondrial translation (162)
